# 4933406K04Rik

Organism: Mus musculus
Source: miEAA, NPInter precursor

microRNAs (3):
- mmu-mir-148a
- mmu-mir-148b
- mmu-mir-152
